Transcription factor: ZNF516 (zinc finger protein 516)
Species: Homo sapiens
Database: ChEA3 tissue library, lymphatic
Content: genes co-expressed with the factor in samples of this tissue

Co-expressed genes (300):
MGAM, IGF2R, INSR, GCA, PDGFRA, OLFML2A, NDST1, TNFRSF10C, FPR2, AP5B1, IRAK3, CHST15, RNF24, C2CD2, MERTK, PEAK1, ACSL1, ARHGAP12, TMTC1, MAPK14, RP11-526I8.2, LRRK2, WSCD1, KLHL2, PCDH17,
IGF1R, VCAM1, HGF, NUP58P1, LRP1, PCDH7, SLC6A6, EVI5, ETS2, TRIM25, STAB2, AQP9, PADI2, PITPNM3, NR2C2, NAIP, UBE4B, DAAM2, CD163, CXCR2, DIP2B, GAS7, TMEM170B, MS4A6A, SNTG2,
NLRP12, LPCAT2, PLEKHG1, MAFB, WDFY3, LIPA, RP11-676B18.2, PRELID3BP8, HIP1, AC004980.7, RAPGEF5, VNN3P, IMPA2, CLEC7A, SLIT2, ADAMTS5, HLFP1, FCHO2, SORL1, SEMA3D, C1QB, C3orf70, LAMA2, IL1R2, ISM1,
SOS2, HS3ST3A1, SAP30L, EPPK1, CSF3R, ITGA1, MEGF8, TBC1D8, NFAM1, PANK2, FAM110B, EMILIN2, IL6STP1, PSD3, RP11-313C15.2, F8, OR5BP1P, SYNE1, TBCAP2, FBXW2, SLC40A1, AC004945.1, ZBTB7A, MTHFR, KIAA0232,
RARB, CDH11, RP11-335M9.1, PLXNB2, RP4-633H17.2, TLR8, PILRA, RP1-229K20.8, CAPS2, CSF1R, NLRP6, RP11-93M12.1, RP11-187E13.3, ZZEF1, STX11, MTND5P32, ABCG1, SULT1B1, RP3-400B16.2, MTCYBP23, TMEM107, DNM3, CRIPTOP6, FPR1, SDK1,
NPM1P14, PLBD1, DYSF, MEGF9, WBP1L, DKC1, OR51R1P, RPS12P24, RBMS3, HIPK3, TREML5P, TRO, CR1, IRS2, RP11-99E15.3, EXTL3, SCAND3, GNRHR2, ZNF106, RP11-185O21.1, RP11-212P7.1, CDC5L, RNF150, ZNF788P, TRIO,
MTCO2P5, USP32, SSH2, ZBTB39, RP11-804M7.2, ATP11C, MTND4LP9, P3H2, HES7, FEM1B, CCNG1P1, TBC1D12, ANKRD30BL, OR52M2P, RAPGEF2, MS4A6E, PTPRJ, RP11-701H24.9, ARHGEF40, RP11-471M2.4, ZMYM2, TIMP3, RAPH1, UST, RP11-281B1.2,
RP11-648L3.1, KIF1B, RPL7AP72, CEBPD, TM2D1, ALPL, TACC1, PRDM11, CSKMT, L3MBTL4, PIGQP1, NTN4, ITGA9, TMC5, OR9P1P, AC010731.6, OR5AK4P, YIPF6, OR12D3, CSF2RA, RP11-146D12.5, CYP46A1, FAM222A, RP11-514O12.4, CD36,
SLC25A37, RP11-114H7.3, SERPINE4P, UBE2W, CD163L1, JDP2, SPATA6, ADGRE2, TBC1D16, DOCK5, FOXK1, OR2AJ1, NMNAT1P3, FRMD3, IGSF6, SIAE, HPS6, C14orf132, PPARA, RRAGD, TMCC3, EFHD1, RP11-466P24.5, KLC1, RP11-169K17.2,
LRRC25, KCND3, MEPCE, RP11-373N22.4, TNS1, KLHL2P1, STAB1, TLN1, RP11-62G11.1, RP11-712L6.8, CTD-2293H3.3, REM2, PTPRB, TAF1D, MTMR3, SIPA1L2, GPR141, RANBP1, MAFG, RP11-169E6.3, TXNDC16, CXCR1, SETP5, SH3BP2, AC087392.1,
RP11-690D19.4, DCHS1, TNS3, UBE2Q2P4Y, UBE2Q2P5Y, OR2AH1P, EFL1P1, LMTK2, RABGGTB, RP11-925D8.3, RP11-21C4.5, FSD2, RPS29P12, SFT2D3, RP11-589B3.7, MTSS1, EEF1A1P5, OR5AO1P, IGHV3-23, MTND4P33, RBMX, CLEC4E, SIRPB2, NOP56, RP11-136F16.2,
CTD-2278B20.1, CTBP2P8, TP53I11, RP11-320J16.1, ARHGEF11, MYRIP, NDUFS7, CCNJ, FOXO1, DEPTOR, GALK2, RP11-392E22.3, GSDMC, RGL1, AGTPBP1, RPL23A, HIPK2, RP11-587P21.1, LPGAT1, ZEB2, RP11-672A2.7, TUBBP2, TCAF1P1, MRO, KLF7
